# facial bone primordium

Organism: Mus musculus
Source: Alliance of Genome Resources curated wild-type expression
Aspect: anatomical structure

Genes expressed here (592):
- Pold3: (TS22, RNA in situ) PMID:14681479
- Acly: (TS22, RNA in situ) PMID:14681479
- Lrrc3: (TS22, RNA in situ) PMID:14681479
- Dld: (TS22, RNA in situ) PMID:14681479
- P4ha2: (TS22, RNA in situ) PMID:14681479
- Irx2: (TS22, RNA in situ) PMID:14681479
- Ephx2 (epoxide hydrolase 2, cytoplasmic): (TS22, RNA in situ) PMID:14681479
- Papss2: (TS22, RNA in situ) PMID:14681479
- Atp7b: (TS22, RNA in situ) PMID:14681479
- Prodh2: (TS22, RNA in situ) PMID:14681479
- 9130024F11Rik: (TS22, RNA in situ) PMID:14681479; (TS22, RNA in situ) PMID:17953485
- Nkx2-1: (TS22, RNA in situ) PMID:14681479
- Dbt: (TS22, RNA in situ) PMID:14681479
- Polr2d: (TS22, RNA in situ) PMID:14681479
- Rspo4: (TS23, RNA in situ) PMID:17035101
- Prrx2: (TS22, RNA in situ) PMID:14681479
- Extl1: (TS22, RNA in situ) PMID:14681479
- Chkb: (TS22, RNA in situ) PMID:14681479
- Ndufv2: (TS22, RNA in situ) PMID:14681479
- Foxl1: (TS22, RNA in situ) PMID:14681479
- Snai1: (TS22, RNA in situ) PMID:14681479
- Hk3: (TS22, RNA in situ) PMID:14681479
- Impa2: (TS22, RNA in situ) PMID:14681479
- Tenm1: (TS22, RNA in situ) PMID:14681479
- Bdnf: (TS22, RNA in situ) PMID:14681479; (TS22, RNA in situ) PMID:17953485
- Enpp2: (TS22, RNA in situ) PMID:14681479; (TS22, RNA in situ) PMID:10473125
- Ganab (alpha glucosidase 2 alpha neutral subunit): (TS22, RNA in situ) PMID:14681479
- P4ha3: (TS22, RNA in situ) PMID:14681479
- Uncx: (TS22, RNA in situ) PMID:14681479
- Pparg: (TS22, RNA in situ) PMID:14681479
- Srebf1: (TS22, RNA in situ) PMID:14681479
- Cnot6 (CCR4-NOT transcription complex, subunit 6): (TS22, RNA in situ) PMID:14681479
- Srm: (TS22, RNA in situ) PMID:14681479
- Pdha1: (TS22, RNA in situ) PMID:14681479
- Chrdl1: (TS21, RNA in situ) PMID:11118896
- Pcdhg: (TS22, RNA in situ) PMID:14681479
- Glce: (TS22, RNA in situ) PMID:14681479
- Kcnn4 (potassium intermediate/small conductance calcium-activated channel, subfamily N, member 4): (TS22, RNA in situ) PMID:14681479
- Elk3 (ETS transcription factor ELK3): (TS22, RNA in situ) PMID:14681479
- Ndufa2: (TS22, RNA in situ) PMID:14681479
- Inpp5a: (TS22, RNA in situ) PMID:14681479
- Aldh7a1: (TS22, RNA in situ) PMID:14681479
- Ak2 (adenylate kinase 2): (TS22, RNA in situ) PMID:14681479
- Ugt2b34: (TS22, RNA in situ) PMID:14681479
- Galk1: (TS22, RNA in situ) PMID:14681479
- Ncf1: (TS22, RNA in situ) PMID:14681479
- St3gal3: (TS22, RNA in situ) PMID:14681479
- Ryk: (TS22, RNA in situ) PMID:14681479
- Aadac: (TS22, RNA in situ) PMID:14681479
- Pmel (premelanosome protein): (TS22, RNA in situ) PMID:14681479
- Btg3: (TS22, RNA in situ) PMID:14681479
- Map2k3: (TS22, RNA in situ) PMID:14681479
- Npr2: (TS22, RNA in situ) PMID:14681479
- Cpz: (TS22, RNA in situ) PMID:14681479
- Acsl1 (acyl-CoA synthetase long-chain family member 1): (TS22, RNA in situ) PMID:14681479
- Tacr1: (TS22, RNA in situ) PMID:14681479
- Hs3st3b1: (TS22, RNA in situ) PMID:14681479
- H6pd (hexose-6-phosphate dehydrogenase (glucose 1-dehydrogenase)): (TS22, RNA in situ) PMID:14681479
- Runx2: (TS22, RNA in situ) PMID:14681479
- Pycr1: (TS22, RNA in situ) PMID:14681479
- Ext2: (TS22, RNA in situ) PMID:14681479
- Uros: (TS22, RNA in situ) PMID:14681479
- Acat2 (acetyl-Coenzyme A acetyltransferase 2): (TS22, RNA in situ) PMID:14681479
- Smc4 (structural maintenance of chromosomes 4): (TS22, RNA in situ) PMID:14681479
- Sim2: (TS22, RNA in situ) PMID:14681479
- Inmt: (TS22, RNA in situ) PMID:14681479
- Atp6v1h: (TS22, RNA in situ) PMID:14681479
- Slfn3: (TS22, RNA in situ) PMID:14681479
- Slc35b4: (TS22, RNA in situ) PMID:14681479
- Calm1: (TS22, RNA in situ) PMID:14681479
- Paics: (TS22, RNA in situ) PMID:14681479
- Dct: (TS22, RNA in situ) PMID:14681479
- Mgat5: (TS22, RNA in situ) PMID:14681479
- Pde4dip: (TS22, RNA in situ) PMID:14681479
- Acaca (acetyl-Coenzyme A carboxylase alpha): (TS22, RNA in situ) PMID:14681479
- Pde3a: (TS22, RNA in situ) PMID:14681479
- Cth: (TS22, RNA in situ) PMID:14681479
- Pik3c3: (TS22, RNA in situ) PMID:14681479
- Uqcrb: (TS22, RNA in situ) PMID:14681479
- Bcat1: (TS22, RNA in situ) PMID:14681479
- Qprt (quinolinate phosphoribosyltransferase): (TS22, RNA in situ) PMID:14681479
- Rbm11: (TS22, RNA in situ) PMID:14681479
- Ivd: (TS22, RNA in situ) PMID:14681479
- Atp6v0e: (TS22, RNA in situ) PMID:14681479
- Cdo1: (TS22, RNA in situ) PMID:14681479
- Ndufa1: (TS22, RNA in situ) PMID:14681479
- Wnt10b: (TS22, RNA in situ) PMID:14681479
- Cdkn1c: (TS22, RNA in situ) PMID:14681479
- Tecr: (TS22, RNA in situ) PMID:14681479
- Ctsa (cathepsin A): (TS22, RNA in situ) PMID:14681479
- Tenm2: (TS22, RNA in situ) PMID:17953485; (TS22, RNA in situ) PMID:14681479
- Otp: (TS22, RNA in situ) PMID:14681479
- Ptgds: (TS22, RNA in situ) PMID:14681479
- Cox6c: (TS22, RNA in situ) PMID:14681479
- Plxnb1: (TS22, RNA in situ) PMID:14681479
- Pou3f3: (TS22, RNA in situ) PMID:14681479
- P3h4: (TS22, RNA in situ) PMID:14681479
- Nos1: (TS22, RNA in situ) PMID:14681479
- Entpd4 (ectonucleoside triphosphate diphosphohydrolase 4): (TS22, RNA in situ) PMID:14681479
- Pgam2: (TS22, RNA in situ) PMID:14681479
- Ccn1: (TS22, RNA in situ) PMID:14681479
- Mtmr3: (TS22, RNA in situ) PMID:14681479
- Ano10: (TS22, RNA in situ) PMID:19059364
- Qrfprl: (TS22, RNA in situ) PMID:14681479
- Prkcz: (TS22, RNA in situ) PMID:14681479
- Slc16a3: (TS22, RNA in situ) PMID:14681479
- Galntl6: (TS22, RNA in situ) PMID:14681479
- Impdh2 (inosine monophosphate dehydrogenase 2): (TS22, RNA in situ) PMID:14681479
- Fyn: (TS22, RNA in situ) PMID:14681479
- Tcf4: (TS22, RNA in situ) PMID:14681479
- Ano6: (TS22, RNA in situ) PMID:19059364; (TS21, RNA in situ) PMID:19059364; 1 more
- Plce1: (TS22, RNA in situ) PMID:14681479
- Ets2: (TS22, RNA in situ) PMID:14681479
- Apba2: (TS22, RNA in situ) PMID:14681479
- Hnf4a: (TS22, RNA in situ) PMID:14681479
- Rsph1: (TS22, RNA in situ) PMID:14681479
- H2bc4 (H2B clustered histone 4): (TS22, RNA in situ) PMID:14681479
- Cdc14a: (TS22, RNA in situ) PMID:14681479
- Mogs: (TS22, RNA in situ) PMID:14681479
- Gsta2: (TS22, RNA in situ) PMID:14681479
- Dad1: (TS22, RNA in situ) PMID:14681479
- Acadsb: (TS22, RNA in situ) PMID:14681479
- Haus6: (TS22, RNA in situ) PMID:14681479
- Plk1: (TS22, RNA in situ) PMID:14681479
- Mthfd1: (TS22, RNA in situ) PMID:14681479
- Cars1: (TS22, RNA in situ) PMID:14681479
- Alg2: (TS22, RNA in situ) PMID:14681479
- Tnni3: (TS22, RNA in situ) PMID:14681479
- Ptgis: (TS22, RNA in situ) PMID:14681479
- Wt1: (TS22, RNA in situ) PMID:14681479
- Srr (serine racemase): (TS22, RNA in situ) PMID:14681479
- Bcl2a1a: (TS22, RNA in situ) PMID:14681479
- Nkain4: (TS22, RNA in situ) PMID:14681479
- Cpd: (TS22, RNA in situ) PMID:14681479
- Hes3: (TS22, RNA in situ) PMID:14681479
- Atp6v1a: (TS22, RNA in situ) PMID:14681479
- Gapdh: (TS22, RNA in situ) PMID:14681479
- Extl3: (TS22, RNA in situ) PMID:14681479
- Irx3: (TS22, RNA in situ) PMID:14681479
- Scd1: (TS22, RNA in situ) PMID:14681479
- Pck2: (TS22, RNA in situ) PMID:14681479
- Man2b1: (TS22, RNA in situ) PMID:14681479
- Cited2 (Cbp/p300-interacting transactivator, with Glu/Asp-rich carboxy-terminal domain, 2): (TS22, RNA in situ) PMID:14681479
- Scd2: (TS22, RNA in situ) PMID:14681479
- Usp16: (TS22, RNA in situ) PMID:14681479
- Ano3: (TS22, RNA in situ) PMID:19059364; (TS23, RNA in situ) PMID:19059364; 1 more
- Thrsp: (TS22, RNA in situ) PMID:14681479
- Fgf12: (TS22, RNA in situ) PMID:14681479
- Mgat2 (mannoside acetylglucosaminyltransferase 2): (TS22, RNA in situ) PMID:14681479
- Rfk: (TS22, RNA in situ) PMID:14681479
- Msrb3: (TS23, RNA in situ) PMID:21267068
- Pde3b: (TS22, RNA in situ) PMID:14681479
- Nt5c2 (5'-nucleotidase, cytosolic II): (TS22, RNA in situ) PMID:14681479
- Atp5mf: (TS22, RNA in situ) PMID:14681479
- Ppt1: (TS22, RNA in situ) PMID:14681479
- Gck: (TS22, RNA in situ) PMID:14681479
- Fgf20: (TS22, RNA in situ) PMID:14681479
- Odc1: (TS22, RNA in situ) PMID:14681479
- Gmds (GDP-mannose 4, 6-dehydratase): (TS22, RNA in situ) PMID:14681479
- Cox6a1: (TS22, RNA in situ) PMID:14681479
- Uqcrq: (TS22, RNA in situ) PMID:14681479
- Chi3l1: (TS22, RNA in situ) PMID:14681479
- Aldh9a1 (aldehyde dehydrogenase 9, subfamily A1): (TS22, RNA in situ) PMID:14681479
- Mboat7: (TS22, RNA in situ) PMID:14681479
- Oat: (TS22, RNA in situ) PMID:14681479
- Wnt9a: (TS22, RNA in situ) PMID:14681479
- Pcyt1a: (TS22, RNA in situ) PMID:14681479
- Lrp1: (TS23, RNA in situ) PMID:7514554
- Slc26a7: (TS22, RNA in situ) PMID:14681479
- Myom1: (TS22, RNA in situ) PMID:14681479
- Lap3: (TS22, RNA in situ) PMID:14681479
- Fbp1: (TS22, RNA in situ) PMID:14681479
- Pde8b: (TS22, RNA in situ) PMID:14681479
- Bcl2a1d: (TS22, RNA in situ) PMID:14681479
- Pitx3: (TS22, RNA in situ) PMID:14681479
- Mgp (matrix Gla protein): (TS22, RNA in situ) PMID:14681479
- Ano1 (anoctamin 1, calcium activated chloride channel): (TS21, RNA in situ) PMID:19059364; (TS23, RNA in situ) PMID:19059364; 2 more
- Nrtn: (TS22, RNA in situ) PMID:14681479
- P4ha1: (TS22, RNA in situ) PMID:14681479
- Ca14: (TS22, RNA in situ) PMID:14681479
- Bmpr1a: (TS22, RNA in situ) PMID:21185278
- Ndufs6: (TS22, RNA in situ) PMID:14681479
- Slc9a1: (TS22, RNA in situ) PMID:14681479
- Cpb2: (TS22, RNA in situ) PMID:14681479
- Ndufb3: (TS22, RNA in situ) PMID:14681479
- Dip2a: (TS22, RNA in situ) PMID:14681479
- Cox7a2l: (TS22, RNA in situ) PMID:14681479
- Cox7c: (TS22, RNA in situ) PMID:14681479
- Gfpt1: (TS22, RNA in situ) PMID:14681479
- Mthfr (methylenetetrahydrofolate reductase): (TS22, RNA in situ) PMID:14681479
- Kifc5b: (TS22, RNA in situ) PMID:14681479
- Clock: (TS22, RNA in situ) PMID:14681479
- Atp8a1: (TS22, RNA in situ) PMID:14681479
- Dhrs3: (TS22, RNA in situ) PMID:14681479
- Dpyd: (TS22, RNA in situ) PMID:14681479
- Runx1: (TS22, RNA in situ) PMID:14681479
- Stmn3: (TS22, RNA in situ) PMID:14681479
- Fgfr2: (TS22, RNA in situ) PMID:14681479; (TS22, RNA in situ) PMID:8393815
- Gpx3: (TS22, RNA in situ) PMID:14681479
- Cyp24a1: (TS22, RNA in situ) PMID:14681479
- Fgfr4: (TS22, RNA in situ) PMID:14681479
- Ldb3: (TS22, RNA in situ) PMID:14681479
- Adcy2: (TS22, RNA in situ) PMID:14681479
- Farsb: (TS22, RNA in situ) PMID:14681479
- Eno1: (TS22, RNA in situ) PMID:14681479
- Gas1: (TS22, RNA in situ) PMID:14681479
- Tff3: (TS22, RNA in situ) PMID:14681479
- Slc26a2: (TS22, RNA in situ) PMID:14681479
- Ddah2: (TS22, RNA in situ) PMID:14681479
- Chst12: (TS22, RNA in situ) PMID:14681479
- Sh3bgr: (TS22, RNA in situ) PMID:14681479
- Fzd10: (TS22, RNA in situ) PMID:14681479
- Plod1: (TS22, RNA in situ) PMID:14681479
- Lhx3: (TS22, RNA in situ) PMID:14681479
- Snhg8: (TS22, RNA in situ) PMID:14681479
- Entpd6: (TS22, RNA in situ) PMID:14681479
- Nudt5: (TS22, RNA in situ) PMID:14681479
- Cyp4f13: (TS22, RNA in situ) PMID:14681479
- Qtrt1 (queuine tRNA-ribosyltransferase catalytic subunit 1): (TS22, RNA in situ) PMID:14681479
- Lars1: (TS22, RNA in situ) PMID:14681479
- Mccc1: (TS22, RNA in situ) PMID:14681479
- Zbtb18: (TS22, RNA in situ) PMID:14681479
- Pde1a: (TS22, RNA in situ) PMID:14681479
- Gcat: (TS22, RNA in situ) PMID:14681479
- Slc32a1: (TS22, RNA in situ) PMID:14681479
- Gch1: (TS22, RNA in situ) PMID:14681479
- Plxnc1: (TS22, RNA in situ) PMID:14681479; (TS22, RNA in situ) PMID:17953485
- Avp: (TS22, RNA in situ) PMID:17953485; (TS22, RNA in situ) PMID:14681479
- Bcan: (TS22, RNA in situ) PMID:14681479; (TS22, RNA in situ) PMID:17953485
- Gpr101: (TS22, RNA in situ) PMID:14681479
- Wars2: (TS22, RNA in situ) PMID:14681479
- Bub1b: (TS22, RNA in situ) PMID:14681479
- Glrb: (TS22, RNA in situ) PMID:14681479
- Dpf2: (TS22, RNA in situ) PMID:14681479
- Ugdh: (TS22, RNA in situ) PMID:14681479
- Nr0b1: (TS22, RNA in situ) PMID:14681479
- Ndufa10: (TS22, RNA in situ) PMID:14681479
- Myb: (TS22, RNA in situ) PMID:14681479
- Pygl: (TS22, RNA in situ) PMID:14681479
- Cyp26b1: (TS22, RNA in situ) PMID:14681479
- Tff1: (TS22, RNA in situ) PMID:14681479
- Rora: (TS22, RNA in situ) PMID:14681479; (TS22, RNA in situ) PMID:17953485
- Vnn1: (TS22, RNA in situ) PMID:14681479
- Gria1 (glutamate receptor, ionotropic, AMPA1 (alpha 1)): (TS22, RNA in situ) PMID:17953485; (TS22, RNA in situ) PMID:14681479
- Degs1: (TS22, RNA in situ) PMID:14681479
- Satb1: (TS22, RNA in situ) PMID:14681479
- Pomt2: (TS22, RNA in situ) PMID:14681479
- Spdef: (TS22, RNA in situ) PMID:14681479
- Hsd3b7: (TS22, RNA in situ) PMID:14681479
- Fgfr3: (TS22, RNA in situ) PMID:14681479
- Ghrl: (TS22, RNA in situ) PMID:14681479
- Dlat: (TS22, RNA in situ) PMID:14681479
- Rpp25: (TS22, RNA in situ) PMID:14681479
- Rspo3: (TS23, RNA in situ) PMID:17035101
- Gstz1: (TS22, RNA in situ) PMID:14681479
- Gls2: (TS22, RNA in situ) PMID:14681479
- Ndufv3: (TS22, RNA in situ) PMID:14681479
- Thumpd3 (THUMP domain containing 3): (TS23, RNA in situ) PMID:21267068
- Tyms (thymidylate synthase): (TS22, RNA in situ) PMID:14681479
- Rrm2: (TS22, RNA in situ) PMID:14681479
- Sptlc2: (TS22, RNA in situ) PMID:14681479
- Cnot1: (TS22, RNA in situ) PMID:14681479
- Aldh18a1: (TS22, RNA in situ) PMID:14681479
- Tcf7: (TS22, RNA in situ) PMID:14681479
- Bambi: (TS22, RNA in situ) PMID:14681479
- Slc10a3 (solute carrier family 10 (sodium/bile acid cotransporter family), member 3): (TS22, RNA in situ) PMID:14681479
- Ndrg2: (TS22, RNA in situ) PMID:14681479
- Dctd: (TS22, RNA in situ) PMID:14681479
- Dnajb9: (TS22, RNA in situ) PMID:14681479
- Smpd3: (TS22, RNA in situ) PMID:14681479
- Nr2e1: (TS22, RNA in situ) PMID:14681479; (TS22, RNA in situ) PMID:17953485
- Ptprm: (TS22, RNA in situ) PMID:14681479
- Plod2: (TS22, RNA in situ) PMID:14681479
- App: (TS22, RNA in situ) PMID:14681479
- Nrk: (TS22, RNA in situ) PMID:14681479
- Ptprt (protein tyrosine phosphatase receptor type T): (TS22, RNA in situ) PMID:14681479; (TS22, RNA in situ) PMID:17953485
- Ndufa12: (TS22, RNA in situ) PMID:14681479
- Kifc1: (TS22, RNA in situ) PMID:14681479
- Scg2: (TS22, RNA in situ) PMID:14681479
- Ndel1: (TS22, RNA in situ) PMID:14681479
- Zfand5: (TS22, RNA in situ) PMID:14681479
- Nkx3-2: (TS22, RNA in situ) PMID:14681479
- Sema5a: (TS22, RNA in situ) PMID:14681479
- Dusp7: (TS22, RNA in situ) PMID:14681479
- Ano8: (TS22, RNA in situ) PMID:19059364; (TS21, RNA in situ) PMID:19059364
- Sox5: (TS22, RNA in situ) PMID:14681479
- Amd1 (S-adenosylmethionine decarboxylase 1): (TS22, RNA in situ) PMID:14681479
- Chsy1: (TS22, RNA in situ) PMID:14681479
- Atp6v0a1: (TS22, RNA in situ) PMID:14681479
- Hepacam: (TS22, RNA in situ) PMID:17953485; (TS22, RNA in situ) PMID:14681479
- Nkx2-4 (NK2 homeobox 4): (TS22, RNA in situ) PMID:14681479
- Smim11 (small integral membrane protein 11): (TS22, RNA in situ) PMID:14681479
- Pax7: (TS22, RNA in situ) PMID:14681479; (TS22, RNA in situ) PMID:17953485
- Pde5a: (TS22, RNA in situ) PMID:14681479
- Pln: (TS22, RNA in situ) PMID:14681479
- Slc39a14: (TS22, RNA in situ) PMID:14681479
- Tenm3: (TS22, RNA in situ) PMID:14681479
- Pdk1 (pyruvate dehydrogenase kinase, isoenzyme 1): (TS22, RNA in situ) PMID:14681479
- Hs3st3a1: (TS22, RNA in situ) PMID:14681479
- Pla2g3: (TS22, RNA in situ) PMID:14681479
- Tgm2: (TS22, RNA in situ) PMID:14681479
- Uck2: (TS22, RNA in situ) PMID:14681479
- Optn: (TS22, RNA in situ) PMID:14681479; (TS22, RNA in situ) PMID:17953485
- Adhfe1: (TS22, RNA in situ) PMID:14681479
- Pvalb (parvalbumin): (TS22, RNA in situ) PMID:14681479
- Syne2: (TS22, RNA in situ) PMID:14681479
- Grin1: (TS22, RNA in situ) PMID:17953485; (TS22, RNA in situ) PMID:14681479
- Irx1: (TS22, RNA in situ) PMID:14681479
- Ntm: (TS22, RNA in situ) PMID:14681479
- Mtap: (TS22, RNA in situ) PMID:14681479
- Fgf9: (TS22, RNA in situ) PMID:14681479
- Shh: (TS22, RNA in situ) PMID:14681479
- Pcx: (TS22, RNA in situ) PMID:14681479
- Gpi1: (TS22, RNA in situ) PMID:14681479
- Txndc12: (TS22, RNA in situ) PMID:14681479
- Ap2b1: (TS22, RNA in situ) PMID:14681479
- Pitx1: (TS22, RNA in situ) PMID:14681479
- Gabre: (TS22, RNA in situ) PMID:14681479
- Vdr: (TS22, RNA in situ) PMID:14681479
- Psat1 (phosphoserine aminotransferase 1): (TS22, RNA in situ) PMID:14681479
- Otx1: (TS22, RNA in situ) PMID:14681479; (TS22, RNA in situ) PMID:17953485
- Papss1: (TS22, RNA in situ) PMID:14681479
- Sik1: (TS22, RNA in situ) PMID:14681479
- Gsta1: (TS22, RNA in situ) PMID:14681479
- Cert1 (ceramide transporter 1): (TS22, RNA in situ) PMID:14681479
- Cdh3 (cadherin 3): (TS22, RNA in situ) PMID:14681479
- Gpx7 (glutathione peroxidase 7): (TS22, RNA in situ) PMID:14681479
- Elf4 (E74 like ETS transcription factor 4): (TS22, RNA in situ) PMID:14681479
- Lypla1 (lysophospholipase 1): (TS22, RNA in situ) PMID:14681479
- Nt5c1a: (TS22, RNA in situ) PMID:14681479
- Cox5b-ps: (TS22, RNA in situ) PMID:14681479
- Mageh1: (TS22, RNA in situ) PMID:14681479
- Tnfrsf19: (TS23, RNA in situ) PMID:21267068
- Abcd3: (TS22, RNA in situ) PMID:14681479
- Inpp5j: (TS22, RNA in situ) PMID:14681479
- Fzd2: (TS22, RNA in situ) PMID:17953485; (TS22, RNA in situ) PMID:14681479
- Asb4: (TS22, RNA in situ) PMID:14681479
- Chst13: (TS22, RNA in situ) PMID:15953540
- Pde4d (phosphodiesterase 4D, cAMP specific): (TS22, RNA in situ) PMID:14681479
- Ror1: (TS22, RNA in situ) PMID:14681479
- Plcd1: (TS22, RNA in situ) PMID:14681479
- Gcnt1: (TS22, RNA in situ) PMID:14681479
- Alpl: (TS22, RNA in situ) PMID:14681479
- Septin5: (TS22, RNA in situ) PMID:14681479
- Fgf14: (TS22, RNA in situ) PMID:14681479; (TS22, RNA in situ) PMID:17953485
- Slc27a3: (TS22, RNA in situ) PMID:14681479
- P4hb: (TS22, RNA in situ) PMID:14681479
- Cbr3: (TS22, RNA in situ) PMID:14681479
- Aire: (TS22, RNA in situ) PMID:14681479
- Nt5m: (TS22, RNA in situ) PMID:14681479
- Plk2: (TS22, RNA in situ) PMID:14681479
- Enpp1: (TS22, RNA in situ) PMID:14681479
- Elovl6: (TS22, RNA in situ) PMID:14681479
- Uqcr11 (ubiquinol-cytochrome c reductase, complex III subunit XI): (TS22, RNA in situ) PMID:14681479
- Reln: (TS22, RNA in situ) PMID:14681479
- Gins1: (TS22, RNA in situ) PMID:14681479
- Atp5f1c: (TS22, RNA in situ) PMID:14681479
- Fap: (TS23, RNA in situ) PMID:21267068
- Atp6v1b1: (TS23, RNA in situ) PMID:21267068
- Pou3f4: (TS22, RNA in situ) PMID:14681479; (TS22, RNA in situ) PMID:17953485
- Smpx: (TS22, RNA in situ) PMID:14681479
- Podxl: (TS22, RNA in situ) PMID:14681479
- Inpp4a: (TS22, RNA in situ) PMID:14681479
- Cox5b: (TS22, RNA in situ) PMID:14681479
- Rpn2: (TS22, RNA in situ) PMID:14681479
- Pde6d: (TS22, RNA in situ) PMID:14681479
- Polr2j: (TS22, RNA in situ) PMID:14681479
- Ttyh1: (TS22, RNA in situ) PMID:14681479; (TS22, RNA in situ) PMID:17953485
- Rspo1: (TS23, RNA in situ) PMID:17035101
- Cyp51: (TS22, RNA in situ) PMID:14681479
- Suclg2: (TS22, RNA in situ) PMID:14681479
- B3gat3: (TS22, RNA in situ) PMID:14681479
- Zfp422: (TS21, immunohistochemistry) PMID:12952191
- Gata3: (TS22, RNA in situ) PMID:14681479
- Fgf2: (TS22, RNA in situ) PMID:14681479
- Phospho1 (phosphatase, orphan 1): (TS22, RNA in situ) PMID:14681479
- Acaa1a: (TS22, RNA in situ) PMID:14681479
- Pdhb: (TS22, RNA in situ) PMID:14681479
- Sgms2: (TS22, RNA in situ) PMID:14681479
- Zfpm1: (TS22, RNA in situ) PMID:14681479
- Taldo1: (TS22, RNA in situ) PMID:14681479
- Lpl: (TS22, RNA in situ) PMID:14681479
- Kif5a: (TS22, RNA in situ) PMID:14681479
- Hspb8: (TS22, RNA in situ) PMID:14681479
- Coq7: (TS22, RNA in situ) PMID:14681479
- Ulk2: (TS22, RNA in situ) PMID:14681479
- Zbtb20: (TS22, RNA in situ) PMID:14681479; (TS22, RNA in situ) PMID:17953485
- Pycr2: (TS22, RNA in situ) PMID:14681479
- Polr3h: (TS22, RNA in situ) PMID:14681479
- Gale: (TS22, RNA in situ) PMID:14681479
- Nme2: (TS22, RNA in situ) PMID:14681479
- Pnck: (TS22, RNA in situ) PMID:14681479; (TS22, RNA in situ) PMID:17953485
- Adcy9: (TS22, RNA in situ) PMID:14681479
- Gsx1: (TS22, RNA in situ) PMID:14681479
- Bcat2: (TS22, RNA in situ) PMID:14681479
- Plpp3: (TS22, RNA in situ) PMID:14681479
- Jarid2: (TS22, RNA in situ) PMID:14681479
- Lalba: (TS22, RNA in situ) PMID:14681479
- Cyp3a11: (TS22, RNA in situ) PMID:14681479
- Anpep: (TS22, RNA in situ) PMID:14681479
- Pax6: (TS22, RNA in situ) PMID:17953485
- Cpe: (TS22, RNA in situ) PMID:14681479
- Gpd2: (TS22, RNA in situ) PMID:14681479
- Chst2: (TS22, RNA in situ) PMID:14681479
- Itsn1: (TS22, RNA in situ) PMID:14681479
- Spcs2: (TS22, RNA in situ) PMID:14681479
- Man1a: (TS22, RNA in situ) PMID:14681479
- Soat1: (TS22, RNA in situ) PMID:14681479
- Ckmt1: (TS22, RNA in situ) PMID:14681479
- Aebp1: (TS22, RNA in situ) PMID:14681479
- Gpr88: (TS22, RNA in situ) PMID:14681479
- Acp5: (TS22, RNA in situ) PMID:14681479
- Pfkl: (TS22, RNA in situ) PMID:14681479
- Gmppb: (TS22, RNA in situ) PMID:14681479
- Wif1: (TS22, RNA in situ) PMID:14681479
- Aprt: (TS22, RNA in situ) PMID:14681479
- Hmgn1: (TS22, RNA in situ) PMID:14681479
- Hspb7: (TS22, RNA in situ) PMID:14681479
- St6galnac6: (TS22, RNA in situ) PMID:14681479
- Fasn: (TS22, RNA in situ) PMID:14681479
- Gas5: (TS22, RNA in situ) PMID:14681479
- Ascl2: (TS22, RNA in situ) PMID:14681479
- Pld3: (TS22, RNA in situ) PMID:14681479
- Lhx4: (TS22, RNA in situ) PMID:14681479
- Pdk3: (TS22, RNA in situ) PMID:14681479
- Tbr1: (TS22, RNA in situ) PMID:14681479
- Chat: (TS22, RNA in situ) PMID:14681479
- Inppl1: (TS22, RNA in situ) PMID:14681479
- Slc36a2: (TS22, RNA in situ) PMID:14681479
- Tgfb2: (TS22, RNA in situ) PMID:2015789
- Klf2: (TS22, RNA in situ) PMID:14681479
- Tff2: (TS22, RNA in situ) PMID:14681479
- Kcne2: (TS22, RNA in situ) PMID:14681479
- Tgds: (TS22, RNA in situ) PMID:14681479
- Acot7: (TS22, RNA in situ) PMID:14681479
- Aldh1l1: (TS22, RNA in situ) PMID:14681479
- Nme1: (TS22, RNA in situ) PMID:14681479
- Fgfr1: (TS22, RNA in situ) PMID:14681479
- Cbr1 (carbonyl reductase 1): (TS22, RNA in situ) PMID:14681479
- Idh1: (TS22, RNA in situ) PMID:14681479
- Arx: (TS22, RNA in situ) PMID:17953485; (TS22, RNA in situ) PMID:14681479
- Mybbp1a: (TS22, RNA in situ) PMID:14681479
- Uqcr10: (TS22, RNA in situ) PMID:14681479
- Elovl5: (TS22, RNA in situ) PMID:14681479
- Gstp2 (glutathione S-transferase, pi 2): (TS22, RNA in situ) PMID:14681479
- Akr1c6: (TS22, RNA in situ) PMID:14681479
- Lsamp (limbic system-associated membrane protein): (TS22, RNA in situ) PMID:14681479
- Sec11a (SEC11 homolog A, signal peptidase complex subunit): (TS22, RNA in situ) PMID:14681479
- Pglyrp1: (TS22, RNA in situ) PMID:14681479
- Neurog1: (TS22, RNA in situ) PMID:17953485
- Tmem54: (TS22, RNA in situ) PMID:14681479
- Fdps: (TS22, RNA in situ) PMID:14681479
- Fgf18: (TS22, RNA in situ) PMID:14681479
- Hand1: (TS22, RNA in situ) PMID:14681479
- Nr2f6 (nuclear receptor subfamily 2, group F, member 6): (TS22, RNA in situ) PMID:14681479
- Cad: (TS22, RNA in situ) PMID:14681479
- Abcd1: (TS22, RNA in situ) PMID:14681479
- Vip (vasoactive intestinal polypeptide): (TS22, RNA in situ) PMID:14681479
- Spire2: (TS23, RNA in situ) PMID:21267068
- Tap1: (TS22, RNA in situ) PMID:14681479
- Gpx8: (TS22, RNA in situ) PMID:14681479
- Pfkm: (TS22, RNA in situ) PMID:14681479
- Ugp2: (TS22, RNA in situ) PMID:14681479
- Cdh2: (TS22, RNA in situ) PMID:14681479
- Igf2: (TS22, RNA in situ) PMID:14681479
- Galnt18: (TS22, RNA in situ) PMID:14681479
- Entpd1: (TS22, RNA in situ) PMID:14681479
- Pla2g4a: (TS22, RNA in situ) PMID:14681479
- Chst11: (TS22, RNA in situ) PMID:14681479
- Slc25a3: (TS22, RNA in situ) PMID:14681479
- Dars1 (aspartyl-tRNA synthetase 1): (TS22, RNA in situ) PMID:14681479
- Spcs1: (TS22, RNA in situ) PMID:14681479
- Cyp2j6: (TS22, RNA in situ) PMID:14681479
- Coxfa4: (TS22, RNA in situ) PMID:14681479
- Guk1: (TS22, RNA in situ) PMID:14681479
- Dgat2: (TS22, RNA in situ) PMID:14681479
- Sox9: (TS21, RNA in situ) PMID:9119111; (TS22, RNA in situ) PMID:14681479
- Arnt: (TS22, immunohistochemistry) PMID:8589438; (TS23, immunohistochemistry) PMID:8589438; 1 more
- Me1: (TS22, RNA in situ) PMID:14681479
- Ctnna2: (TS22, RNA in situ) PMID:14681479; (TS23, RNA in situ) PMID:21267068
- Prkd3: (TS22, RNA in situ) PMID:14681479
- Ddost (dolichyl-di-phosphooligosaccharide-protein glycotransferase): (TS22, RNA in situ) PMID:14681479
- Dhfr: (TS22, RNA in situ) PMID:14681479
- Sod2: (TS22, RNA in situ) PMID:14681479
- Cnih2: (TS22, RNA in situ) PMID:14681479
- Treh: (TS22, RNA in situ) PMID:14681479
- Dkk4: (TS22, RNA in situ) PMID:14681479
- Adk: (TS22, RNA in situ) PMID:14681479
- Etfb: (TS22, RNA in situ) PMID:14681479
- Acad9: (TS22, RNA in situ) PMID:14681479
- Syt10: (TS22, RNA in situ) PMID:14681479
- Stmn4: (TS22, RNA in situ) PMID:14681479
- Fuca1: (TS22, RNA in situ) PMID:14681479
- Kcnj6: (TS22, RNA in situ) PMID:17953485; (TS22, RNA in situ) PMID:14681479
- Gucy1a1: (TS22, RNA in situ) PMID:14681479
- Ftcd: (TS22, RNA in situ) PMID:14681479
- Vasn: (TS23, RNA in situ) PMID:21267068
- Ndufb10: (TS22, RNA in situ) PMID:14681479
- Pigc: (TS22, RNA in situ) PMID:14681479
- Akr1a1: (TS22, RNA in situ) PMID:14681479
- Hsd17b10: (TS22, RNA in situ) PMID:14681479
- Pi4k2a: (TS22, RNA in situ) PMID:14681479
- Ahcy: (TS22, RNA in situ) PMID:14681479
- Kremen1: (TS22, RNA in situ) PMID:14681479
- Nt5e: (TS22, RNA in situ) PMID:14681479
- Odr4: (TS23, RNA in situ) PMID:21267068
- Hs6st1: (TS22, RNA in situ) PMID:14681479
- Sec11c: (TS22, RNA in situ) PMID:14681479
- Galnt17: (TS22, RNA in situ) PMID:14681479
- Erg: (TS22, RNA in situ) PMID:14681479
- Gstm5: (TS22, RNA in situ) PMID:14681479
- Btf3l4: (TS22, RNA in situ) PMID:14681479
- Gsta13 (glutathione S-transferase alpha 13): (TS22, RNA in situ) PMID:14681479
- Lrp5 (low density lipoprotein receptor-related protein 5): (TS22, RNA in situ) PMID:14681479
- Slc27a1: (TS22, RNA in situ) PMID:14681479
- Slc38a7: (TS22, RNA in situ) PMID:14681479
- Dkk3: (TS22, RNA in situ) PMID:14681479
- Samd3: (TS22, RNA in situ) PMID:14681479; (TS22, RNA in situ) PMID:17953485
- Pitx2: (TS22, RNA in situ) PMID:14681479
- Hmgcs2: (TS22, RNA in situ) PMID:14681479
- Glb1: (TS22, RNA in situ) PMID:14681479
- Bcl2a1b: (TS22, RNA in situ) PMID:14681479
- Acot3: (TS22, RNA in situ) PMID:14681479
- Clu: (TS22, RNA in situ) PMID:14681479
- Nf2: (TS22, RNA in situ) PMID:14681479
- Rspo2 (R-spondin 2): (TS23, RNA in situ) PMID:17035101
- Pcdha: (TS22, RNA in situ) PMID:14681479
- Atp6v0a2: (TS22, RNA in situ) PMID:14681479
- Pold1: (TS22, RNA in situ) PMID:14681479
- St6galnac5: (TS22, RNA in situ) PMID:14681479
- Gusb: (TS22, RNA in situ) PMID:14681479
- Pde8a: (TS22, RNA in situ) PMID:14681479
- Chrnb2: (TS22, RNA in situ) PMID:14681479
- Asrgl1: (TS22, RNA in situ) PMID:14681479
- Inpp4b: (TS22, RNA in situ) PMID:14681479
- Mdk: (TS22, immunohistochemistry) PMID:7867507
- Ccnd2: (TS22, RNA in situ) PMID:14681479
- Cops2: (TS22, RNA in situ) PMID:14681479
- Ak3: (TS22, RNA in situ) PMID:14681479
- Bckdhb: (TS22, RNA in situ) PMID:14681479
- Negr1: (TS22, RNA in situ) PMID:14681479
- Slc22a17: (TS22, RNA in situ) PMID:14681479
- Atp5f1d: (TS22, RNA in situ) PMID:14681479
- Hoxa9: (TS22, RNA in situ) PMID:14681479
- Entpd3: (TS22, RNA in situ) PMID:14681479
- Plod3 (procollagen-lysine, 2-oxoglutarate 5-dioxygenase 3): (TS22, RNA in situ) PMID:14681479
- Dlx3: (TS22, RNA in situ) PMID:14681479
- Pip5k1a: (TS22, RNA in situ) PMID:14681479
- Dlk1: (TS22, RNA in situ) PMID:14681479
- Nr4a2: (TS22, RNA in situ) PMID:14681479
- Hnf1b: (TS22, RNA in situ) PMID:14681479
- Vars1: (TS22, RNA in situ) PMID:14681479
- Col2a1: (TS21, RNA in situ) PMID:9119111; (TS22, RNA in situ) PMID:10473125
- Me3: (TS22, RNA in situ) PMID:14681479
- Slc25a46: (TS22, RNA in situ) PMID:14681479; (TS23, RNA in situ) PMID:21267068
- Rorb: (TS22, RNA in situ) PMID:17953485; (TS22, RNA in situ) PMID:14681479
- Pbk: (TS22, RNA in situ) PMID:14681479
- Itpkb: (TS22, RNA in situ) PMID:14681479
- Pcyt2 (phosphate cytidylyltransferase 2, ethanolamine): (TS22, RNA in situ) PMID:14681479
- Fzd6: (TS22, RNA in situ) PMID:14681479
- Rpn1: (TS22, RNA in situ) PMID:14681479
- Ooep: (TS22, RNA in situ) PMID:14681479
- Suox: (TS22, RNA in situ) PMID:14681479
- Tsc22d3: (TS23, RNA in situ) PMID:21267068
- Plxna3: (TS22, RNA in situ) PMID:14681479
- Gfpt2: (TS22, RNA in situ) PMID:14681479
- Pole3 (polymerase (DNA directed), epsilon 3 (p17 subunit)): (TS22, RNA in situ) PMID:14681479
- Sepsecs: (TS22, RNA in situ) PMID:14681479
- Hap1: (TS22, RNA in situ) PMID:14681479
- Ezr: (TS22, RNA in situ) PMID:14681479
- Trhr: (TS22, RNA in situ) PMID:14681479
- Stk26: (TS22, RNA in situ) PMID:14681479
- Ndufs4: (TS22, RNA in situ) PMID:14681479
- Prim2: (TS22, RNA in situ) PMID:14681479
- Prkn: (TS22, RNA in situ) PMID:14681479; (TS22, RNA in situ) PMID:17953485
- Otx2: (TS22, RNA in situ) PMID:14681479
- Amd2: (TS22, RNA in situ) PMID:14681479
- Wrnip1: (TS23, RNA in situ) PMID:21267068
- Btf3: (TS22, RNA in situ) PMID:14681479
- Kars1: (TS22, RNA in situ) PMID:14681479
- Gpt: (TS22, RNA in situ) PMID:14681479
- Bdh2: (TS22, RNA in situ) PMID:14681479
- Galnt1: (TS22, RNA in situ) PMID:14681479
- Epcam: (TS22, RNA in situ) PMID:14681479
- Gnpat: (TS22, RNA in situ) PMID:14681479
- Atp5f1a: (TS22, RNA in situ) PMID:14681479
- Gan: (TS22, RNA in situ) PMID:14681479
- Cdk14: (TS22, RNA in situ) PMID:14681479
- Itpk1 (inositol 1,3,4-triphosphate 5/6 kinase): (TS22, RNA in situ) PMID:14681479
- Wnt8a: (TS22, RNA in situ) PMID:14681479
- S100b: (TS22, RNA in situ) PMID:14681479
- Cnih3: (TS22, RNA in situ) PMID:14681479

Identifier: EMAPA:18024
Parent terms: is a cranium bone primordium; part of viscerocranium
